Organism: Rattus norvegicus
Source: Rat Genome Database disease ontology annotations
Evidence codes: ISO sequence orthology

Genes annotated directly (85):
- Acta2 (actin alpha 2, smooth muscle): ISO from ClinVar PMID:15138499
- Actl6a (actin-like 6A): ISO from ClinVar PMID:25741868
- Adamts2 (ADAM metallopeptidase with thrombospondin type 1 motif, 2): ISO from ClinVar PMID:28492532
- Adnp (activity-dependent neuroprotector homeobox): ISO from ClinVar PMID:24531329
- Afg2a (AAA ATPase AFG2A): ISO from ClinVar PMID:25741868
- Alpl (alkaline phosphatase, biomineralization associated): ISO from ClinVar PMID:24022022
- Ass1 (argininosuccinate synthase 1): ISO from ClinVar PMID:11941481
- Bptf (bromodomain PHD finger transcription factor): ISO from ClinVar PMID:28942966
- Braf (B-Raf proto-oncogene, serine/threonine kinase): ISO from ClinVar PMID:16439621
- C1h19orf12 (similar to human chromosome 19 open reading frame 12): ISO from ClinVar PMID:25741868
- Cacna1a (calcium voltage-gated channel subunit alpha1 A): ISO from ClinVar PMID:25741868
- Cacna1c (calcium voltage-gated channel subunit alpha1 C): ISO from ClinVar PMID:25741868
- Cdk13 (cyclin-dependent kinase 13): ISO from ClinVar PMID:25741868
- Chd2 (chromodomain helicase DNA binding protein 2): ISO from ClinVar PMID:25741868
- Chrnb2 (cholinergic receptor nicotinic beta 2 subunit): ISO from ClinVar PMID:26467025
- Cit (citron rho-interacting serine/threonine kinase): ISO from ClinVar PMID:25741868
- Cldn5 (claudin 5): ISO from ClinVar PMID:25741868
- Coasy (Coenzyme A synthase): ISO from ClinVar PMID:25741868
- Col11a1 (collagen type XI alpha 1 chain): ISO from ClinVar PMID:28492532
- Col12a1 (collagen type XII alpha 1 chain): ISO from ClinVar PMID:28492532
- Col1a1 (collagen type I alpha 1 chain): ISO from ClinVar PMID:16786509
- Col2a1 (collagen type II alpha 1 chain): ISO from ClinVar PMID:16755660
- Col3a1 (collagen type III alpha 1 chain): ISO from ClinVar PMID:25741868
- Col6a1 (collagen type VI alpha 1 chain): ISO from ClinVar PMID:15689448
- Col9a3 (collagen type IX alpha 3 chain): ISO from ClinVar PMID:25741868
- Ctcf (CCCTC-binding factor): ISO from ClinVar PMID:25741868
- Cyp11b3 (cytochrome P450, family 11, subfamily b, polypeptide 3): ISO from ClinVar PMID:10965212
- Diaph1 (diaphanous-related formin 1): ISO from ClinVar PMID:28492532
- Dsp (desmoplakin): ISO from ClinVar PMID:25741868
- Dync1h1 (dynein cytoplasmic 1 heavy chain 1): ISO from ClinVar PMID:22368300
- Eftud2 (elongation factor Tu GTP binding domain containing 2): ISO from ClinVar PMID:24470203
- Emc1 (ER membrane protein complex subunit 1): ISO from ClinVar PMID:25741868
- Fa2h (fatty acid 2-hydroxylase): ISO from ClinVar PMID:25741868
- Fas (Fas cell surface death receptor): ISO from ClinVar PMID:25741868
- Fbn1 (fibrillin 1): ISO from ClinVar PMID:11826022
- Flcn (folliculin): ISO from ClinVar PMID:25741868
- Fra10ac1 (FRA10A associated CGG repeat 1): ISO from ClinVar PMID:25741868
- Gabrg2 (gamma-aminobutyric acid type A receptor subunit gamma 2): ISO from ClinVar PMID:11326275
- Kmt2e (lysine methyltransferase 2E): ISO from ClinVar PMID:25741868
- Lama2 (laminin subunit alpha 2): ISO from ClinVar PMID:25741868
- Lztr1 (leucine zipper like post translational regulator 1): ISO from ClinVar PMID:24362817
- Map2k1 (mitogen activated protein kinase kinase 1): ISO from ClinVar PMID:25741868
- Map2k2 (mitogen activated protein kinase kinase 2): ISO from ClinVar PMID:16439621
- Med12 (mediator complex subunit 12): ISO from ClinVar PMID:25741868
- Med13l (mediator complex subunit 13L): ISO from ClinVar PMID:25741868
- Mfap5 (microfibril associated protein 5): ISO from ClinVar PMID:28492532
- Mvk (mevalonate kinase): ISO from ClinVar PMID:10369261
- Mylk (myosin light chain kinase): ISO from ClinVar PMID:25741868
- Nsd1 (nuclear receptor binding SET domain protein 1): ISO from ClinVar PMID:25741868
- Nthl1 (nth-like DNA glycosylase 1): ISO from ClinVar PMID:25741868
- Ogdhl (oxoglutarate dehydrogenase L): ISO from ClinVar PMID:25741868
- Pde6a (phosphodiesterase 6A): ISO from ClinVar PMID:22128245
- Phip (PHIP subunit of CUL4-Ring ligase complex): ISO from ClinVar PMID:25741868
- Pik3ca (phosphatidylinositol-4,5-bisphosphate 3-kinase, catalytic subunit alpha): ISO from ClinVar PMID:15647370
- Polr3b (RNA polymerase III subunit B): ISO from ClinVar PMID:22036172
- Prmt9 (protein arginine methyltransferase 9): ISO from ClinVar PMID:25741868
- Ptdss1 (phosphatidylserine synthase 1): ISO from ClinVar PMID:28492532
- Ptpn11 (protein tyrosine phosphatase, non-receptor type 11): ISO from ClinVar PMID:15520399
- Pycr1 (pyrroline-5-carboxylate reductase 1): ISO from ClinVar PMID:19648921
- Rhag (Rh-associated glycoprotein): ISO from ClinVar PMID:10467273
- Rpl13 (ribosomal protein L13): ISO from ClinVar PMID:23956136
- Ryr1 (ryanodine receptor 1): ISO from ClinVar PMID:25741868
- Sall1 (spalt-like transcription factor 1): ISO from ClinVar PMID:28492532
- Sbds (Sbds, ribosome maturation factor): ISO from ClinVar PMID:12496757
- Scn11a (sodium voltage-gated channel alpha subunit 11): ISO from ClinVar PMID:16199547
- Scn4a (sodium voltage-gated channel alpha subunit 4): ISO from ClinVar PMID:1310898
- Serpina1 (serpin family A member 1): ISO from ClinVar PMID:10194472
- Shank3 (SH3 and multiple ankyrin repeat domains 3): ISO from ClinVar PMID:25188300
- Slc26a2 (solute carrier family 26 member 2): ISO from ClinVar PMID:25741868
- Smarcal1 (SNF2 related chromatin remodeling annealing helicase 1): ISO from ClinVar PMID:11799392
- Snap25 (synaptosome associated protein 25): ISO from ClinVar PMID:25741868
- Spg11 (SPG11 vesicle trafficking associated, spatacsin): ISO from ClinVar PMID:18079167
- Sptan1 (spectrin, alpha, non-erythrocytic 1): ISO from ClinVar PMID:25741868
- Tnfrsf13b (TNF receptor superfamily member 13B): ISO from ClinVar PMID:17697196
- Tnxb (tenascin XB): ISO from ClinVar PMID:25741868
- Trappc4 (trafficking protein particle complex subunit 4): ISO from ClinVar PMID:25741868
- Trim33 (tripartite motif-containing 33): ISO from ClinVar PMID:25741868
- Trpv4 (transient receptor potential cation channel, subfamily V, member 4): ISO from ClinVar PMID:28492532
- Ubr5 (ubiquitin protein ligase E3 component n-recognin 5): ISO from ClinVar PMID:25741868
- Vps13a (vacuolar protein sorting 13 homolog A): ISO from ClinVar PMID:25741868
- Wdr44 (WD repeat domain 44): ISO from ClinVar PMID:25741868
- Zbtb47 (zinc finger and BTB domain containing 47): ISO from ClinVar PMID:25741868
- Zc4h2 (zinc finger C4H2-type containing): ISO from ClinVar PMID:25741868
- Zfp469 (zinc finger protein 469): ISO from ClinVar PMID:25741868
- Zic2 (Zic family zinc finger 2): ISO from ClinVar PMID:11285244

Genes annotated directly: ISO from ClinVar (14):
- Adar (adenosine deaminase, RNA-specific)
- Afg3l2 (AFG3 like matrix AAA peptidase subunit 2)
- Atp1a3 (ATPase Na+/K+ transporting subunit alpha 3)
- Chmp2b (charged multivesicular body protein 2B)
- Fbn2 (fibrillin 2)
- Hnrnpu (heterogeneous nuclear ribonucleoprotein U)
- Ifih1 (interferon induced with helicase C domain 1)
- Nrxn3 (neurexin 3)
- Piezo2 (piezo-type mechanosensitive ion channel component 2)
- Puf60 (poly-U binding splicing factor 60)
- Scaf1 (SR-related CTD-associated factor 1)
- Slc35a2 (solute carrier family 35 member A2)
- Son (SON DNA and RNA binding protein)
- Usp9x (ubiquitin specific peptidase 9, X-linked)

Further genes annotated to more specific terms (2):
- Gdf5 (growth differentiation factor 5)
- Lrp1 (LDL receptor related protein 1)

Disease: developmental dysplasia of the hip
A bone development disease characterized by abnormality of the seating of the femoral head in the acetabulum.
Identifier: DOID:0060930
Synonyms: acetabular dysplasia; DDH; developmental hip dysplasia
Parent terms: is a bone development disease; is a Congenital Hip Dislocation
Child terms with annotated genes: developmental dysplasia of the hip 1 (1); Developmental Dysplasia of the Hip 3 (1); Developmental Dysplasia of the Hip 4 (1)
